Activated B cell, Cerebrospinal fluid
Homo sapiens, CellMarker 2.0

Cell Ontology: CL:0000236
Papers: The Role of Hemoglobin Subunit Delta in the Immunopathy of Multiple Sclerosis: Mitochondria Matters. Frontiers in immunology 2021 (PMID 34504491)
Tissue: Cerebrospinal fluid
Condition: normal

Marker genes (4):
- IGHM (immunoglobulin heavy constant mu): experiment (PMID 34504491)
- CD27 (CD27 molecule): experiment (PMID 34504491)
- CD74 (CD74 molecule): experiment (PMID 34504491)
- CD79A (CD79a molecule): experiment (PMID 34504491)
